# PMC3136489__F7

Organism: Homo sapiens
Source: Harmonizome dataset PFOCR Pathway Figure Associations 2024
Set type: pathway
Association: protein-pathway associations extracted from figures in published literature
Measurement: association by literature curation

Pathways Activated during Human Asthma Exacerbation as Revealed by Gene Expression Patterns in Blood (Pathway Figure Optical Character Recognition, )

Genes (21):
GBP2 IL6 GBP1 ISG20 IFITM2 IFITM1 MX2 IFNA10 IFI30 IFIH1 STAT2 PSMB8 MX1 IFNG IFIT1 STAT1 ISG15 STAT4 PIAS1 IFI6 IRF1

Study: PMC3136489
Link: https://pfocr.wikipathways.org/figures/PMC3136489__F7.html
